# Mlf (Myelodysplasia/myeloid leukemia factor)

Organism: Drosophila melanogaster
Source: TransmiR v3, ChIP-seq

Level 1: binding at a predicted promoter (150):
- dme-let-7
- dme-mir-10
- dme-mir-100
- dme-mir-1001
- dme-mir-1003
- dme-mir-1005
- dme-mir-1006
- dme-mir-1007
- dme-mir-1009
- dme-mir-1010
- dme-mir-1012
- dme-mir-1013
- dme-mir-1015
- dme-mir-1016
- dme-mir-10404
- dme-mir-11
- dme-mir-11182
- dme-mir-12
- dme-mir-125
- dme-mir-13b-2
- dme-mir-14
- dme-mir-184
- dme-mir-193
- dme-mir-2279
- dme-mir-2281
- dme-mir-2282
- dme-mir-2283
- dme-mir-2489
- dme-mir-2493
- dme-mir-2494
- dme-mir-2495
- dme-mir-2496
- dme-mir-2497
- dme-mir-2498
- dme-mir-2500
- dme-mir-2501
- dme-mir-252
- dme-mir-2535b
- dme-mir-275
- dme-mir-276a
- dme-mir-277
- dme-mir-278
- dme-mir-279
- dme-mir-281-1
- dme-mir-281-2
- dme-mir-282
- dme-mir-283
- dme-mir-2a-1
- dme-mir-2a-2
- dme-mir-2b-1
- dme-mir-2b-2
- dme-mir-303
- dme-mir-304
- dme-mir-305
- dme-mir-306
- dme-mir-307a
- dme-mir-308
- dme-mir-310
- dme-mir-311
- dme-mir-312
- dme-mir-313
- dme-mir-315
- dme-mir-317
- dme-mir-318
- dme-mir-31a
- dme-mir-33
- dme-mir-34
- dme-mir-3641
- dme-mir-3642
- dme-mir-3643
- dme-mir-3644
- dme-mir-3645
- dme-mir-375
- dme-mir-4910
- dme-mir-4912
- dme-mir-4913
- dme-mir-4914
- dme-mir-4918
- dme-mir-4940
- dme-mir-4942
- dme-mir-4943
- dme-mir-4944
- dme-mir-4948
- dme-mir-4949
- dme-mir-4951
- dme-mir-4952
- dme-mir-4953
- dme-mir-4954
- dme-mir-4955
- dme-mir-4956
- dme-mir-4957
- dme-mir-4958
- dme-mir-4960
- dme-mir-4962
- dme-mir-4963
- dme-mir-4964
- dme-mir-4965
- dme-mir-4967
- dme-mir-4968
- dme-mir-4969
- dme-mir-4970
- dme-mir-4971
- dme-mir-4972
- dme-mir-4974
- dme-mir-4975
- dme-mir-4977
- dme-mir-4978
- dme-mir-4980
- dme-mir-4981
- dme-mir-4983
- dme-mir-4984
- dme-mir-4985
- dme-mir-4987
- dme-mir-7
- dme-mir-79
- dme-mir-8
- dme-mir-87
- dme-mir-92a
- dme-mir-92b
- dme-mir-9371
- dme-mir-9372
- dme-mir-9373
- dme-mir-9374
- dme-mir-9375
- dme-mir-9377
- dme-mir-9379
- dme-mir-9380
- dme-mir-9381
- dme-mir-9382
- dme-mir-9384
- dme-mir-9388
- dme-mir-965
- dme-mir-966
- dme-mir-967
- dme-mir-970
- dme-mir-980
- dme-mir-982
- dme-mir-986
- dme-mir-988
- dme-mir-991
- dme-mir-992
- dme-mir-994
- dme-mir-995
- dme-mir-996
- dme-mir-998
- dme-mir-999
- dme-mir-9b
- dme-mir-9c
- dme-mir-iab-4
- dme-mir-iab-8
